# 3-methylglutaconic aciduria-neonatal cataract-neurologic involvement-congenital neutropenia syndrome

Organism: Homo sapiens
Source: Orphanet rare diseases and associated genes

A rare organic aciduria characterized by increased urinary excretion of 3-methylglutaconic acid, variably associated with neutropenia (sometimes causing recurrent severe infections and potentially resulting in leukemia) and progressive neurologic manifestations, such as global developmental delay, intellectual disability, hypotonia, movement disorder, and seizures. Microcephaly, cataract, facial dysmorphism, growth retardation, endocrine abnormalities, and cardiomyopathy have also been reported. Brain imaging may show cerebral or cerebellar atrophy, or abnormalities of the basal ganglia.

Associated genes (1):
- CLPB (ClpB family mitochondrial disaggregase): disease-causing germline mutation(s) (loss of function), PMID:25597511 PMID:25597510

Identifier: ORPHA:445038
Parent terms: is a 3-methylglutaconic aciduria; is a Neurometabolic disease; is a Rare syndromic intellectual disability without multiple congenital anomalies/dysmorphic syndrome; is a Metabolic disease with cataract; is a Syndrome with congenital neutropenia as a major feature
